Organism: Caenorhabditis elegans
Source: WormBase anatomy annotations

Genes expressed here (4):
- unc-17 (Vesicular acetylcholine transporter unc-17): WBPaper00049020
- gpa-15 (Guanine nucleotide-binding protein alpha-15 subunit): uncertain, WBPaper00003465
- cho-1 (High-affinity choline transporter 1): WBPaper00049020
- ida-1 (Receptor-type tyrosine-protein phosphatase-like ida-1): WBPaper00004433

Structure: CA6
Male specific neuron, innervates dorsal muscles
Identifier: WBbt:0003804
Parent terms: is a CA neuron
